GO term: negative regulation of DNA replication
Species: Danio rerio
Database: Gene Ontology annotations
Description: Any process that stops, prevents, or reduces the frequency, rate or extent of DNA replication.
Identifier: GO:0008156
Synonyms: down regulation of DNA replication; down-regulation of DNA replication; downregulation of DNA replication
Parent terms: is a regulation of DNA replication; is a negative regulation of DNA metabolic process
Regulates: negatively regulates DNA replication
Child terms with annotated genes: negative regulation of DNA-templated DNA replication (2)
Aspect: biological process
Evidence codes: IMP mutant phenotype; ISS sequence or structural similarity

Genes annotated directly (3):
- igfbp2a (insulin like growth factor binding protein 2a): involved in, IMP PMID:10611375
- igfbp2b (insulin like growth factor binding protein 2b): involved in, ISS
- pds5a (PDS5 cohesin associated factor A): involved in, ISS

Further genes annotated to more specific terms (2):
- tipin (timeless interacting protein)
- timeless (timeless circadian clock)
